Weill-Marchesani syndrome
Homo sapiens, DISEASES (Jensen lab), knowledge channel; confidence from 1 to 5

A syndrome characterized by short stature, brachycephaly and other facial abnormalities, brachydactyly, joint stiffness and distinctive ocular abnormalities.

Identifier: DOID:0050475
Synonyms: congenital mesodermal dysmorphodystrophies; congenital mesodermal dysmorphodystrophy; congenital mesodermal dystrophy; Marchesani Syndrome; Marchesani-Weill syndromes; spherophakia brachymorphia syndrome
Parent terms: is a autosomal genetic disease; is a syndrome; is a Hereditary Eye Diseases; is a Multiple Abnormalities; is a Dwarfism

Genes annotated directly (2):
- ADAMTS10 (ADAM metallopeptidase with thrombospondin type 1 motif 10): confidence 5, MedlinePlus
- FBN1 (fibrillin 1): confidence 5, MedlinePlus
